Immature erythroid cell, Peripheral blood, Acute Myeloid Leukemia
Homo sapiens, CellMarker 2.0

Papers: Multidimensional study of the heterogeneity of leukemia cells in t(8;21) acute myelogenous leukemia identifies the subtype with poor outcome. Proceedings of the National Academy of Sciences of the United States of America 2020 (PMID 32747558)
Tissue: Peripheral blood
Condition: Acute Myeloid Leukemia

Marker genes (4):
- CA2 (carbonic anhydrase 2): experiment (PMID 32747558)
- HBM (hemoglobin subunit mu): experiment (PMID 32747558)
- CA1 (carbonic anhydrase 1): experiment (PMID 32747558)
- HBD (hemoglobin subunit delta): experiment (PMID 32747558)
